Organism: Homo sapiens
Source: Enrichr library DSigDB
Set type: genes related to a drug: targets, kinase assay hits, perturbation signatures and literature links
Resource: http://tanlab.ucdenver.edu/DSigDB/DSigDBv1.0/

Genes (24):
ALDH1A1, APAF1, CBX1, CYP1A2, CYP2C19, CYP2D6, CYP3A4, DRD1, DRD2, DRD3, EHMT2, GMNN, HTR2A, IDH1, IL1B, KCNH2, KDM4E, MAPT, NFE2L2, PAX8, SLC6A2, SLC6A4, TDP1, TRHR

Set: LY-367,265 TTD 00009067
